Organism: Rattus norvegicus
Source: Rat Genome Database disease ontology annotations
Evidence codes: ISO sequence orthology

Genes annotated directly (1):
- Abcc8 (ATP binding cassette subfamily C member 8): ISO from OMIM; ISO from ClinVar PMID:10204114

Disease: Permanent Neonatal Diabetes Mellitus 3
Identifier: DOID:9002279
Synonyms: diabetes mellitus, permanent neonatal 3, with or without neurologic features; PNDM3
Parent terms: is a permanent neonatal diabetes mellitus
